Gene list: PMC11401508-NIHMS2019525-supplement-2.xlsx-Sheet1-SP1_candidate_repressors_SP1
Species: Homo sapiens
Database: Harmonizome dataset Rummagene Transcription Factor Associations 2026
Study: PMC11401508
Set type: transcription factor
Association: gene-transcription factor associations from automated text-mining of biomedical literature
Measurement: association by text-mining

Genes (112):
AIFM1 AMBN ANKZF1 ARHGAP29 ARRDC3 ATXN10 BANF1 BMPR1A C3orf80 CACNB1 CCDC59 CCDC73 CEMIP CGB1 CRTAC1 CTDSPL CXorf58 DDA1 DDX18 DLG3 DMRT1 DMRTA2 DUS4L EIF5B FAM32A
FBXW9 FKBP8 GATAD2A GFOD2 GPR18 GRB14 HNRNPDL HNRNPUL1 HRC HS6ST2 KAT5 KAZALD1 KIF13B KISS1R KLK2 KRT77 KRT86 LACTB LCK LEO1 LILRB5 LRRC26 MICAL2 MMP17 MMUT
MNS1 MROH9 MS4A3 MUC15 NKX6-2 NLGN3 OC90 OR2M5 PAX3 PDE1B PDK1 PDS5B PGAP1 POU4F3 PRAMEF22 PRKCE PSMA5 PTAFR PTGS2 PTPN11 RAB11FIP5 RAD54L2 RHOT2 RIF1 RNASE2
RNF175 RSPRY1 SAR1B SCAF11 SCGB3A2 SERPINB4 SFTPA2 SGCB SIGLEC8 SKIC3 SLC18A3 SLC22A9 SMYD5 SNX22 SPTAN1 STXBP1 SYT1 TAF13 TBC1D22B THUMPD1 TLL2 TOR2A TRIL TRIM36 TRMT44
TXLNB TYR ULBP1 USP28 UVRAG ZDHHC21 ZFHX2 ZNF260 ZNF579 ZNF71 ZNF813 ZNF829
